# ribosome assembly (GO:0042255)

Organism: Homo sapiens
Source: miEAA, GO Annotations indirect mature

microRNAs (87):
- hsa-miR-100-3p
- hsa-miR-1224-3p
- hsa-miR-125a-3p
- hsa-miR-125a-5p
- hsa-miR-125b-5p
- hsa-miR-134-5p
- hsa-miR-142-5p
- hsa-miR-144-3p
- hsa-miR-149-5p
- hsa-miR-15b-5p
- hsa-miR-16-1-3p
- hsa-miR-16-5p
- hsa-miR-182-5p
- hsa-miR-186-5p
- hsa-miR-193b-3p
- hsa-miR-203b-3p
- hsa-miR-2115-3p
- hsa-miR-212-5p
- hsa-miR-218-5p
- hsa-miR-23b-3p
- hsa-miR-25-3p
- hsa-miR-26b-5p
- hsa-miR-296-3p
- hsa-miR-30c-5p
- hsa-miR-31-5p
- hsa-miR-3118
- hsa-miR-3121-3p
- hsa-miR-3164
- hsa-miR-3173-3p
- hsa-miR-320a-3p
- hsa-miR-320b
- hsa-miR-320c
- hsa-miR-320d
- hsa-miR-340-5p
- hsa-miR-3529-3p
- hsa-miR-3663-5p
- hsa-miR-3671
- hsa-miR-378a-5p
- hsa-miR-3934-5p
- hsa-miR-421
- hsa-miR-4428
- hsa-miR-4429
- hsa-miR-4450
- hsa-miR-4468
- hsa-miR-4484
- hsa-miR-4519
- hsa-miR-4521
- hsa-miR-4635
- hsa-miR-4680-5p
- hsa-miR-4696
- hsa-miR-4709-5p
- hsa-miR-4735-5p
- hsa-miR-4738-3p
- hsa-miR-4757-5p
- hsa-miR-510-3p
- hsa-miR-5186
- hsa-miR-5197-3p
- hsa-miR-520d-5p
- hsa-miR-524-5p
- hsa-miR-5590-3p
- hsa-miR-586
- hsa-miR-598-3p
- hsa-miR-607
- hsa-miR-6131
- hsa-miR-625-5p
- hsa-miR-640
- hsa-miR-646
- hsa-miR-6499-3p
- hsa-miR-653-5p
- hsa-miR-6744-3p
- hsa-miR-6790-3p
- hsa-miR-6809-5p
- hsa-miR-6813-3p
- hsa-miR-6820-3p
- hsa-miR-6821-3p
- hsa-miR-6878-3p
- hsa-miR-6888-5p
- hsa-miR-6891-5p
- hsa-miR-7158-3p
- hsa-miR-764
- hsa-miR-8053
- hsa-miR-8087
- hsa-miR-9-3p
- hsa-miR-92a-3p
- hsa-miR-92b-3p
- hsa-miR-93-3p
- hsa-miR-93-5p
